# cerebral palsy

Organism: Homo sapiens
Source: Harmonizome dataset DISEASES Text-mining Gene-Disease Association Evidence Scores
Set type: disease
Association: gene-disease associations from automated text-mining of biomedical literature
Measurement: association by text-mining

A brain disease that is caused by damage to the motor control centers of the developing brain during pregnancy, during childbirth or after birth, which affects muscle movement and balance. (Human Disease Ontology, DOID_1969)

Genes (338):
ALDH3A2, CPVL, AMIGO2, AVPR2, AP4M1, ASPSCR1, AP4E1, AP4S1, AP4B1, GCDH, GCH1, PLP1, KANK1, MBP, FSCB, TRAK1, F5, ZC4H2, OR7E87P, HPRT1, SEMA5B, MND1, COL4A1, RAB9B, MC2R,
SLC16A2, IL6, BDNF, ERAS, FBXO45, ATL1, PURA, FOXD4, SP6, GABBR1, PSG6, ADCK2, OR13G1, SIRPA, SAP30BP, NETO2, RAB3GAP1, HADH, FOXH1, TNF, COPS3, SLC16A1, SERPINH1, BMP2K, SPR,
CAPN15, GLUD1, IL1B, OR10K2, CDH12, PQBP1, MYPN, HFM1, VCP, EPGN, MARK3, TTN, MTHFR, FRRS1L, VIM, CALB1, MCOLN1, LDB3, NDUFS4, IGF1, VAT1, ELOVL4, APOE, LEO1, NOTCH1,
EPB41L1, DOCK8, CASP3, HADHA, OR5K2, S100B, TMOD4, NDUFV1, GRIN3A, SIX2, DEDD, GABARAPL1, ABCC8, PDHX, TGM6, ARG1, RAB40AL, NPTX1, CHRNG, SLC17A5, DCX, GFAP, ETV3, TCERG1, PRAMEF20,
ALB, LY96, IL9, REXO1L1P, OR3A1, FUCA2, ADRB2, PER2, BEST3, GCSH, OR10R2, POMC, BDH1, ALPP, MOCS2, ANKRD2, NTF3, OR4F29, SUB1, BCL2L11, SLC19A3, NMT1, TREM1, DNTT, FICD,
FZD3, F2, NRN1, KCNJ11, CASK, ITPA, ALPG, ALPL, BEST2, GAS7, DAAM1, ADD1, TSPO, AGK, CHD1, BGLAP, AUTS2, SLC6A3, ELP1, EFS, NTF4, CTPS1, SLC6A1, IL13RA1, TBR1,
LRRC38, UCP2, NPTX2, NARS1, WRNIP1, FA2H, FUCA1, ADGRG1, ATG7, NES, RBFOX3, C1QTNF5, PRSS21, GRIN2C, PFAS, PLEKHN1, PNKD, LACTB, MGST1, CCDC27, PVALB, IGFBP3, CSN1S1, MLF1, TCEA1,
PTN, ERCC6, GLDC, ADD3, PAX6, ARSA, BMP4, FLNA, TLR4, NCS1, DUSP3, CKM, KRT84, ADNP, DMRT1, CAMP, TDG, LTA, PPT2, SPTAN1, ATRX, MAP3K7, CTNND2, CYB5A, FBXW2,
LAX1, CA10, ACOX1, HRC, OPHN1, SDF4, SOD2, PPAN, ATP12A, ATP4A, STIL, CD79A, ABCA2, UBE3A, SUMF1, COL4A2, GAD1, CUX1, FKTN, HSD17B10, SNRPA, DYNLRB1, GNPAT, ACAP3, ATP2C1,
ZBTB48, GPANK1, PER1, MARCHF7, PANK1, ATG5, MRPL58, CSPG4, PRRC2A, TAC1, RAET1E, L1CAM, NGDN, NGF, BCL11B, RGMB, IKBKG, WDFY2, EGR3, HNF4A, IGLV3-10, NOG, COL6A1, SDCBP, PEG10,
MSTN, LPIN1, IL10, PNP, KCNN3, SHANK3, TPRG1L, PCNT, SLC1A2, CNTLN, FANCB, VSX2, SLC17A6, THEM4, NKX6-2, TOMM40, OMG, IGLL5, HLCS, VIP, NEUROD1, ASPM, TNFRSF4, F3, CSF1R,
OPRL1, MYH6, CYS1, GSR, ELL, CHGB, MCPH1, BCO1, PLIN1, BBS2, GPBAR1, CACNA1C, ADGRV1, TAFAZZIN, PNPLA6, MIXL1, FOLR1, PROCR, MLXIPL, ASPA, POU2F3, AFF2, CHKA, TOP3A, TBP,
FOXL2, MCM8, GLB1, MUC6, TPH1, GALC, PIDD1, MNX1, HSPG2, NKX2-1, TSPAN7, APPL1, NPHS1, PAX8, CS, MAG, TSKU, CD59, BSG, SLC6A7, ANK3, SPTBN1, LMNA, MECP2, PDE5A,
SPTBN2, STXBP1, AAAS, SUOX, UROD, LCK, ITGA2, GUSB, MUC5B, SCN2A, SLC2A1, NPS, MLX
